Early-onset myopathy-areflexia-respiratory distress-dysphagia syndrome
Homo sapiens, Orphanet rare diseases and associated genes

A rare congenital myopathy characterized by early onset of severe muscular weakness, respiratory distress due to diaphragmatic paralysis, dysphagia and areflexia, joint contractures, and scoliosis. Decreased fetal movements are seen in some individuals. Muscle biopsy may show a combination of dystrophic and myopathic features. The clinical course is variable, with some patients becoming ventilator-dependent and never achieving ambulation.

Identifier: ORPHA:439212
Parent terms: is a Congenital myopathy

Associated genes (1):
- MEGF10 (multiple EGF like domains 10): disease-causing germline mutation(s), PMID:22101682 PMID:23453856
